Gene set: Exostoses multiple type 1
Species: Homo sapiens
Database: Enrichr library Rare Diseases AutoRIF ARCHS4 Predictions
Set type: genes associated with a disease
Resource: https://amp.pharm.mssm.edu/geneshot/

Genes (200):
RCN3, ARHGEF12, FBLN2, CCN2, TPM4, SCARF2, NBL1, SH3PXD2B, LAMB1, COL4A2, COL1A1, TRIO, LIMA1, CAVIN1, EHD2, FBN1, CD151, COL6A3, MMP2, MEGF8, RAPH1, GPR107, AMOTL1, LAMB2, MICAL2,
KDELR2, FRMD6, HEG1, NTN4, LPAR1, PTK7, LAMC1, ADGRA2, LAMA4, TJP1, MYO1B, THBS1, YAP1, EFEMP2, ARHGAP35, ADAMTS2, CCDC80, SMTN, DAB2IP, HDLBP, JCAD, PCOLCE, CTHRC1, PXDC1, PPFIBP1,
ITGAV, SLC39A7, FAM114A1, NCKAP1, CCN1, FERMT2, COL3A1, TMTC1, FNDC3B, NID2, COL5A2, PXDN, BCAR1, CREB3L2, OSMR, PTPRM, COL12A1, MXRA5, NDST1, PTPN14, CRIM1, DAG1, CDC42BPB, BMPR2, LOXL1,
C1S, ADCY6, SEC61A1, COL8A1, CTNND1, ITGB1, SLC12A4, VASN, ADAM9, CTIF, SSC5D, SH3BP4, SPARC, CLMP, KANK2, IL6ST, ACTN1, COL6A1, SLC38A2, CLIC4, LTBP1, MRC2, MXRA8, MPRIP, SELENON,
EVC, GPC1, NEK7, PTPRK, KIRREL1, KIF1C, CHPF, SPTBN1, BPNT2, NOMO1, MXRA7, DOCK1, HTRA1, PLOD2, DST, CALD1, PLOD1, MYL9, CDC50A, CREB3L1, IRS1, PCDHGB5, PHLDB1, MYOF, CDH11,
ABL1, VEGFC, TM9SF3, ANTXR1, TSPAN9, COL5A1, TAGLN, FN1, FSTL1, ZC3H7B, ZHX3, PRRX1, PDGFRB, DENND2B, RRBP1, IGFBP7, SEC24D, TRAM2, CKAP4, SYDE1, COL1A2, CTNNA1, CHST3, DDR2, EMILIN1,
DKK3, ABI3BP, LTBP2, SERPINH1, PALLD, AFF4, MYO1C, SASH1, ARHGEF17, MAP4, LRRC15, EXT1, ITGA11, NID1, ISLR, TEAD1, ANGPTL2, MYO1D, CYTH3, RAB11FIP5, SNX33, FKBP9, APP, LOX, ITGB5,
AFAP1, CD248, EPAS1, THBS2, ITGBL1, TIMP2, COL6A2, LOXL2, CNOT12, NFE2L1, KIF13A, GNG12, BMP1, FKBP10, LMO7, PARVA, ATRN, CALU, SH3PXD2A, LRP1, ZCCHC24, GAS6, COL16A1, ATP2B4, GNA11
